Transcription factor: SIX1 (SIX homeobox 1)
Organism: Homo sapiens
Source: TFLink, small- and large-scale evidence

Targets (321):
ABCA4, ACACB, ACVR1, ACVR2A, ACVRL1, ADCY5, ADD2, ADGRA2, ADPRHL1, AFAP1, AFG2B, AGPAT4, AKAP6, ALDH1A2, ALDH3A1, ALG10B, ALG1L1P, ANK3, ANKRD28, ANKRD6, ANO2, ANO3, AP2A2, AP3B2, ARFGAP1,
ARHGAP15, ARHGAP24, ARL14, ARMC1, ARRB1, ARRDC4, ART5, ATL2, ATN1, ATP11A, B3GALT5, B4GALNT3, BACH2, BBS4, BLOC1S5, BLOC1S5-TXNDC5, BMPR1A, BRD2, C11orf52, C15orf61, C1orf54, C1QTNF7, C2CD4A, C4orf51, C5AR1,
CABLES1, CADM1, CALM1, CALM2, CALM3, CAMTA1, CARF, CARMIL1, CASTOR3P, CCDC8, CCNL2, CDH1, CDH24, CDKAL1, CENPT, CEP350, CHAF1A, CHD8, CHRNA9, CIBAR1, CILP, CLN8, CNIH3, CNKSR3, CNTNAP2,
COL13A1, COL1A1, COL24A1, COL2A1, COL9A2, COPZ1, COQ5, CORO2A, COX7A2L, CPZ, CRIP2, CTXND2, CXXC1, DAB2IP, DCAF12, DDI2, DDX4, DEF6, DIAPH1, DLG5, DNAJC11, DOCK4, DOT1L, DPP10, DZIP1L,
EFR3B, EIF4H, ELF3, ELSPBP1, EOLA2, EPB41L3, EPB41L5, EPHX1, ESPN, ETFA, ETV4, ETV6, EXPH5, EZH2, FAM107B, FAM13A, FAM240C, FAM81A, FANCG, FARSB, FBXW7, FGFR2, FIBIN, FKBP1A, FKBP2,
FNBP4, FRAS1, FRMD4B, FRMD6, FSD2, FZR1, GABRB3, GALK2, GALNS, GATM, GBX1, GLI3, GLI4, GLTP, GNAL, GPAM, GPC1, GPER1, GPR146, GPR151, GRAMD1B, GTPBP2, GZF1, H2AC11, HADHA,
HDAC1, HDAC11, HES6, HLA-DMA, HPGD, HS1BP3, HSD17B14, HTR3A, ICMT, IFITM1, IFITM2, IFITM3, IGF1R, IGFBP5, IGFL4, ITPR1, KAZALD1, KIAA0319L, KIF11, KRT35, LAMP1, LARGE1, LARP1, LEF1, LIFR,
LIMS2, LLGL2, LPIN1, LRRC17, LRRC27, LRRC30, LRRN4, LSM12, MAPK10, MAPK8IP1, MBD2, MC4R, MEGF8, MEOX1, MEOX2, METTL2A, MPC2, MPDZ, MPND, MYH9, NADK2, NAV2, NCDN, NDST2, NFE2,
NFRKB, NKAIN4, NOL4L, NRP1, NUP50, NXN, OAT, OXGR1, P4HTM, PARP1, PCBP3, PCCA, PDE11A, PDIA5, PFN2, PIGR, PLEKHD1, PLXNB1, PMEPA1, POLR3C, PPP1R21, PPP2R3B, PPP3CB, PRELID3A, PRKAG2,
PRKAR1A, PRKCE, PRRC2B, PSKH1, PSMB4, PTBP1, PTPRJ, PXDNL, RAB11FIP4, RAB6A, RAPGEF3, RBM17, RBMS1, RDX, REL, REST, RGS17, RND2, RPL38, SART3, SASH1, SCARB1, SEC14L1, SEMA3B, SEMA3C,
SEMA6D, SEPTIN9, SERINC5, SHROOM3, SINHCAF, SIX1, SIX2, SIX4, SLC11A2, SLC22A4, SLC39A3, SLC44A3, SLC48A1, SMAD6, SMC4, SPATA20, SRBD1, SREBF1, SSC4D, ST8SIA4, STAP2, STAU1, STRADA, STUM, SULT1C2,
SV2C, SYTL2, TBC1D22A, TCIM, TENM2, TENM3, TFDP2, THAP11, TIPE1, TLDC2, TMC2, TMEM100, TMEM127, TMEM132A, TMEM200C, TP53, TPM1, TPT1, TRAPPC2L, TSHZ1, TTBK2, TTC24, TTYH2, UCHL1, UHRF1,
UNC119, USP12, USP2, UST, VEGFC, VPS37B, WDFY3, WDR12, WRAP53, WT1, XPO6, YBX3, YPEL3, YTHDF2, ZC2HC1A, ZMIZ1, ZNF175, ZNF331, ZNF496, ZNF736, ZNF738
